# Abnormality of the intrahepatic bile duct

Organism: Homo sapiens
Source: DisGeNET, all sources
Class: Anatomical Abnormality

Score 0.1 to 0.3 (10):
- IL12A (interleukin 12A)
- IL12RB1 (interleukin 12 receptor subunit beta 1)
- IRF5 (interferon regulatory factor 5)
- LMNA (lamin A/C)
- PKHD1 (PKHD1 ciliary IPT domain containing fibrocystin/polyductin)
- POU2AF1 (POU class 2 homeobox associating factor 1)
- SPIB (Spi-B transcription factor)
- TNFSF15 (TNF superfamily member 15)
- TNPO3 (transportin 3)
- MMEL1 (membrane metalloendopeptidase like 1)

UMLS: C4023577
